Organism: Homo sapiens
Source: ChEA3 tissue library, ovary
Content: genes co-expressed with the factor in samples of this tissue

Co-expressed genes (300):
RP11-219A15.1, TCEA1P4, NENFP1, HMGB3P4, PRPF38AP2, RP5-1028K7.3, RP3-476K8.4, FARP2, RP11-286B5.1, TMIGD2, RP11-728L1.1, RP11-360K13.2, HMGB1P1, FNTAP1, RP11-66N5.2, MARK2P13, RP11-618I10.2, EIF4A2P1, MED28P7, RP11-621H8.2, MS4A6E, NFYAP1, ELOVL7, CRYZP2, AC092641.2,
RP3-407E4.4, RP11-629O19.1, CTD-2228K2.1, TEX13A, CTD-3107M8.1, MRRFP1, AC016561.1, NRBF2P4, CCL17, IQCF2, ZSCAN26, AC002075.3, KRT17P4, RP11-792A8.1, RP11-795F19.5, PGM3, RP11-589F4.2, RP11-1134I14.2, SLC47A1P1, RP11-254B13.4, HTR7P1, HNRNPUP1, EEF1DP7, RP3-509I19.1, GINM1,
CNNM1, RP11-337A23.5, OIP5, OR7E163P, ENPP7P8, FGF2, ESRRAP1, RP11-583F2.1, OSTCP6, PRIM1, TRIM31, CPOX, ELOA, MTND4P14, HEPACAM2, IQSEC2, ITGB1, TBCAP1, HNRNPA1P17, SLC17A8, RP11-47F1.1, RP11-214K3.5, RP11-536P16.5, AC068522.4, MTCO3P21,
KRTAP5-1, KRTAP5-11, OSTCP5, HAVCR1, TOR1B, AC005102.1, CTD-2666L21.1, PI4K2B, MTMR9, HNRNPKP5, RP11-401E9.3, TMEM234, LIAS, DCPH1, TLCD4, AC006033.22, PLEKHA8P1, MFAP3L, ATG5, PEX5, RP11-123K3.4, GTF2IP8, ADNP2, SUV39H2, VPS35,
RP11-82O19.2, JPT2, STX6, ZNF879, MICU3, SEPTIN2, UBA6, RP3-406A7.5, AC016549.1, ZSCAN21, SOCS6, IAPP, XRCC5, DPY19L1, ACOT1, GAS2L3, ADAM9, ATP8A2P3, UNC45A, VWC2, ZDHHC2, ZNF726, MIB1, NQO1, GINS1,
PRLHR, DNM1L, AP3S1, NCOA4, FAM199X, USP30, CTC-412M14.5, OGFRL1, ZNF329, BTD, CALM2P3, TLCD4-RWDD3, MRPL50, GNG12, AGPS, C2orf42, DYDC2, ESYT1, PRDX1, WASHC4, MAP3K7, OR5P2, ACAD8, AGPAT4, NUP43,
GULP1, LUZP2, GLRB, BICC1, KLHL13, AL590762.6, WWC2, RP11-723O4.6, CRYZ, CEP85, IKBIP, SLC26A2, ECEL1P1, TMTC3, ZNF230, ACO1, RAB40AL, CH17-39B16.5, SRPK1, DHX15, REEP3, LDHA, SGPP1, GAPDHP32, PFN1P8,
VCL, DHX32, DDX3X, GRSF1, RAN, TM2D2, B3GLCT, SEC23A, FAT1, ALDH3A1, RRP1B, HELLS, ZNF2, CABYR, SOAT1, BAG2, HRC, CUL2, VEZT, KAZALD1, SOX30, RAP1GDS1, GALNT7, GLS, TUSC3,
SPIN1, GPR78, FECH, OR51V1, FAM135A, PSMD1, ENOPH1, MATCAP2, NAA30, WDR76, SLC71A2, NRG1, PARD3, TRIM60P19, KLHL42, CDK17, SDE2, GNG3, C12orf75, TNFRSF10B, RPS7P7, ELOVL4, POGLUT3, TMEM252, NF2,
DENND5B, MAP7, PTPN11, ZNF816-ZNF321P, COQ10A, VAMP3, CCT2, CDCA2, ACOT9, MTA2, EIF2AK4, SEPTIN10, MELK, IBTK, C10orf88, CLTC, RP11-598P20.3, UBASH3B, VCP, AGPAT5, RP11-317B17.4, TWF1, ZNF700, DLAT, ALPG,
DPY19L1P1, EXOC5, HACD3, HMGB1P10, HABP4, TCP1, RP11-1365D11.1, AP1S2, PPP3CC, LAMC1, RSPRY1, TGIF1, TTBK2, PFN4, CFAP96, PRSS55, ALCAM, TTL, ZNF702P, SNRNP27, RAB9A, MCMBP, ERLN, KPNB1, CERS2,
ZNF602P, COPS4, LL0XNC01-240C2.1, HSPA8, CEP78, RP11-510I21.1, FBXO28, RBBP7, BNIP2, ID1, AMIGO2, PBK, SLC25A17, CEP95, ATPSCKMT, ALDH18A1, RP11-88E18.1, GOLM1, VDAC1, ACTN4P1, AL022067.1, PPAT, ACRV1, ICMT, IFNWP19

Transcription factor: ZNF878 (zinc finger protein 878)
